Pluripotent stem cells
Mus musculus, PanglaoDB

Canonical markers (17):
Alpl, Esrp1, Fgf4, Hk2, Nanog, Nap1l1, Ncoa5, Pou5f1, Prdm14, Prmt8, Sox2, Spn, Terf1, Tert, Trim32, Zfp819, Zfx

Other markers (2):
Gata2, Msh2
